Organism: Homo sapiens
Source: miEAA, miRTarBase mature

microRNAs (1):
hsa-miR-19b-3p

microRNA set: FAM218A
